Organism: Gallus gallus
Source: Gene Ontology annotations
Aspect: molecular function
Evidence codes: IBA biological aspect of ancestor; IDA direct assay; IEA electronic annotation; ISS sequence or structural similarity

Genes annotated directly (7):
- LAMP1 (lysosomal associated membrane protein 1): enables, IEA; ISS
- LAMP2 (lysosomal associated membrane protein 2): enables, IEA; ISS
- SPINK5: enables, IDA PMID:8973172
- STOM (stomatin): enables, IBA; IEA
- STOML1 (stomatin like 1): enables, IBA
- TMC7: enables, IEA
- WNK4 (WNK lysine deficient protein kinase 4): enables, IEA

Further genes annotated to more specific terms (16):
CAV1 CALM1 STX1A PCSK9 ANO9 WNK1 YWHAE PACSIN3 ENSA COMMD1 NEDD4 WNK2 SLC30A1 ITPR1 NEDD4L CFTR

GO term: ion channel inhibitor activity
Binds to and stops, prevents, or reduces the activity of an ion channel.
Identifier: GO:0008200
Parent terms: is a channel inhibitor activity; is a ion channel regulator activity
Child terms with annotated genes: calcium channel inhibitor activity (6); chloride channel inhibitor activity (2); potassium channel inhibitor activity (7); sodium channel inhibitor activity (4)
